Relations of Homo sapiens TAT in curated interaction databases, through Pathway Commons

TAT interacts with AARSD1 (IntAct/BioGRID) [PMID 26186194, 28514442, 33961781]; DBNL (BioGRID) [PMID 33961781]; GLUL (IntAct/BioGRID) [PMID 25910212]; GRN (IntAct/BioGRID) [PMID 12588988, 32814053]; HNF4A (BIND) [PMID 14988562]; HSP90AB1 (IntAct) [PMID 25910212]; HSPA8 (IntAct) [PMID 25910212]; ONECUT1 (BIND) [PMID 14988562]; PTGES3L-AARSD1 (IntAct/BioGRID) [PMID 26186194, 28514442, 33961781]; UBE3A (IntAct/BioGRID) [PMID 24722188, 25416956, 25910212, 31515488, 32296183].